Organism: Mus musculus
Source: miEAA, miRBase Family precursor

microRNAs (2):
mmu-mir-101b, mmu-mir-101a

microRNA set: mir-101
